Organism: Mus musculus
Source: miEAA, GO Annotations indirect mature

microRNAs (78):
mmu-miR-466p-3p, mmu-miR-3071-5p, mmu-miR-466c-3p, mmu-miR-340-5p, mmu-miR-3087-3p, mmu-miR-467f, mmu-miR-9-5p, mmu-miR-453, mmu-miR-495-3p, mmu-miR-804, mmu-miR-466i-3p, mmu-miR-124-3p, mmu-miR-5135, mmu-miR-15a-5p, mmu-miR-203-3p, mmu-miR-33-5p, mmu-miR-1967, mmu-miR-3097-3p, mmu-miR-425-5p, mmu-miR-3106-5p, mmu-miR-149-5p, mmu-miR-301b-3p, mmu-miR-1896, mmu-miR-216b-5p, mmu-miR-24-3p,
mmu-miR-3473d, mmu-miR-717, mmu-miR-1199-5p, mmu-miR-21a-3p, mmu-miR-329-3p, mmu-miR-1839-5p, mmu-miR-122-5p, mmu-miR-674-5p, mmu-miR-3066-5p, mmu-miR-1298-5p, mmu-miR-1947-5p, mmu-miR-7a-1-3p, mmu-miR-324-3p, mmu-miR-3089-5p, mmu-miR-132-3p, mmu-miR-7a-2-3p, mmu-miR-378a-3p, mmu-miR-713, mmu-miR-466b-3p, mmu-miR-669f-3p, mmu-miR-1195, mmu-miR-135a-5p, mmu-miR-434-3p, mmu-miR-1b-5p, mmu-miR-466f-3p,
mmu-miR-223-3p, mmu-miR-466q, mmu-miR-5119, mmu-miR-3473b, mmu-miR-466g, mmu-miR-138-5p, mmu-miR-379-5p, mmu-miR-466o-3p, mmu-miR-709, mmu-miR-679-5p, mmu-miR-712-5p, mmu-miR-135b-5p, mmu-miR-362-3p, mmu-miR-669g, mmu-miR-546, mmu-miR-297a-5p, mmu-miR-758-3p, mmu-miR-181a-5p, mmu-miR-212-3p, mmu-miR-1192, mmu-miR-466m-3p, mmu-miR-582-5p, mmu-miR-1193-5p, mmu-miR-129-5p, mmu-miR-30e-5p,
mmu-miR-541-5p, mmu-miR-3470b, mmu-miR-298-5p

microRNA set: copper ion binding (GO:0005507)
